Organism: Homo sapiens
Source: Enrichr library lncHUB lncRNA Co-Expression
Set type: genes whose expression correlates most with the named gene across public RNA-seq samples
Resource: https://amp.pharm.mssm.edu/lnchub/

Genes (100):
ADAM11, AK5, ARHGDIG, ATL1, BRSK1, BSN, BTBD8, C11orf87, CABP1, CACNG3, CACNG8, CAMK2A, CAMKV, CCK, CELF5, CHD5, CHN1, CNKSR2, CREG2, CYP46A1, DDN, DIRAS2, DLG2, DLG4, DNAJC6,
DNM1, ELMOD1, ENC1, ERC2, FBXL16, FERD3L, FRMPD4, GABRA1, GABRA4, GABRG2, GNG3, GRIN1, GRIN2B, HIPK4, HPCAL4, HTR5A, KCNA2, KCNC1, KCNJ4, KCNJ9, KCNS2, KIAA0513, KIF5A, KIF5C, MAGEE1,
MAP1A, MCHR2, MYT1L, NAP1L2, NAPB, NCDN, NEUROD6, NRGN, NSF, OR14I1, PACSIN1, PHF24, PHYHIP, PNMA8C, PRKAR1B, PRKCG, PRRT2, PTPN5, RAB3A, RBFOX1, RFPL1, RGS7BP, RIMS1, RIMS3, RTN1,
SCN2A, SCN2B, SCN8A, SH3GL2, SLC12A5, SLC17A7, SLC4A10, SLC6A7, SMIM43, SNAP25, SNAP91, SNCB, STX1B, SULT4A1, SV2B, SVOP, SYN1, SYN2, SYT1, SYT16, TAFA1, TBC1D30, TBR1, UNC13A, VSNL1

Gene list: LINC02389
